transcription cis-regulatory region binding (GO:0000976)
Sus scrofa, miEAA, GO Annotations indirect mature

microRNAs (1):
ssc-miR-130b-3p
